Insulin-Secreting Cells
Mus musculus, miEAA, miRWalk Organs mature

microRNAs (2):
mmu-miR-375-3p, mmu-miR-9-5p
